MARK4
Homo sapiens, Harmonizome dataset PhosphoSitePlus Substrates of Kinases

MAP/microtubule affinity-regulating kinase 4. This gene encodes a member of the microtubule affinity-regulating kinase family. These protein kinases phosphorylate microtubule-associated proteins and regulate the transition between stable and dynamic microtubules. The encoded protein is associated with the centrosome throughout mitosis and may be involved in cell cycle control. Expression of this gene is a potential marker for cancer, and the encoded protein may also play a role in Alzheimer's disease. Pseudogenes of this gene are located on both the short and long arm of chromosome 3. Alternatively spliced transcript variants encoding multiple isoforms have been observed for this gene. [provided by RefSeq, Dec 2010] (NCBI Entrez Gene Database, 57787)

Link: http://www.ncbi.nlm.nih.gov/gene/57787
Set type: kinase
Association: substrate-kinase associations from low-throughput or high-throughput phosphoproteomics data
Measurement: association by data aggregation

Genes (1):
CRTC2
